microRNA set: GO0005605 basal lamina
Species: Homo sapiens
Database: miEAA, miRWalk GO mature

microRNAs (18):
hsa-miR-215-5p, hsa-miR-196b-5p, hsa-miR-346, hsa-miR-26b-5p, hsa-miR-186-5p, hsa-miR-320a-3p, hsa-miR-335-5p, hsa-miR-331-3p, hsa-miR-106b-5p, hsa-miR-155-5p, hsa-miR-29b-3p, hsa-miR-409-3p, hsa-miR-93-3p, hsa-miR-16-5p, hsa-miR-124-3p, hsa-miR-192-5p, hsa-miR-1-3p, hsa-miR-484
